Organism: Homo sapiens
Source: Probes & Drugs

Targets (4):
- HDAC1 (histone deacetylase 1): inhibitor; biochemical pActivity 6.71
- HDAC3 (histone deacetylase 3): inhibitor; biochemical pActivity 6.81
- HDAC6 (histone deacetylase 6): inhibitor; biochemical pActivity 7.26
- WEE1 (WEE1 G2 checkpoint kinase): inhibitor; biochemical pActivity 8.92

Compound: PD243936
